microRNA set: regulation of cell growth by extracellular stimulus (GO:0001560)
Species: Mus musculus
Database: miEAA, GO Annotations indirect mature

microRNAs (1):
- mmu-miR-1a-3p
